Organism: Homo sapiens
Source: ChEA3 tissue library, skin
Content: genes co-expressed with the factor in samples of this tissue

Co-expressed genes (300):
CNTNAP4, TRBVB, RP11-367E12.4, SYNPR, MERTK, AC104651.3, TRBV27, KCNF1, CTAG2, PDLIM3, MRAS, HES6, USP9YP1, GLRA3, VXN, KCNIP1, AC018867.1, AC005086.1, PNO1, DPRXP3, RP11-381E24.4, ATP5MKP1, RP11-959I15.1, RPL39P36, CNTLN,
INSC, CTC-559E9.6, PZP, RP11-197O8.1, WBP4, PREB, RPSAP68, LYPD1, PPIC, POLR1E, CCS, RP11-20I6.1, SDHD, RP11-497J7.2, CTC-479C5.11, ENTHD1, CCDC127, GAMT, RP11-381E24.1, AMER2, RP11-344N10.4, TFB2M, ZNF652P1, RP11-22B23.2, CLEC12B,
TRPC5, COX6C, BTF3L4P1, POP5, SNAI1, AAMDC, MRPS28, ATP6V1C1, RPL23AP73, MATK, ACTR3BP3, Z69890.1, SUGT1, MPC2, LL22NC03-22A12.12, SNRPFP1, EID1, MYL6, GTF3C6, DNAJC25, NR4A3, ABHD14A, SERPINB6, TBC1D19, POMP,
AC074019.2, GS1-21A4.2, RPL21P39, DOC2A, LSM1, SRFBP1, RP11-640N20.9, GPR158, RP3-468K18.7, GSTT4, RPSAP61, MMADHC, RP11-540B6.3, ZFYVE16, PSMC1P5, ANAPC15, RP11-232D9.1, LRRC36, LRTM2, VDAC3, COPRS, GCC2, DHDDS, HMGB1P5, SLC46A1,
PNMA2, TMEM97P1, MAGIX, RP11-745O10.4, ZNF583, RPS20P15, RP11-318I4.2, AC005281.1, RP3-445O10.1, RP11-328L11.1, RPS20P10, PDCD6IPP2, LY6G5C, RBMY2OP, IAH1, NDUFV2, CTD-2369P2.12, COMMD8, SPATA31A7, DTNA, GSTO1, MSRB2, ANKRA2, AC009302.2, NDUFB3,
RP3-455J7.3, RP11-140C5.3, SHC4, SDHB, RP11-564A8.4, APOBEC3D, FRG1, CATSPERT, RP11-48B3.2, RANBP17, RP11-568J23.1, NQO1, ZNF843, ATP6V0B, NR4A2, MYL12A, C2CD4A, AR, CCDC157, ATP5F1EP2, CIBAR1, RFT1, RPS18P12, RAI14, HNRNPA1P71,
PPID, MMP13, RPL7P23, TMEM14A, OSTC, FAM161B, FFAR1, TIMP1, MEI1, PLAUR, BLOC1S4, ITGB1BP1, RP3-403A15.1, AP000687.1, RP11-270M14.1, RP11-173A6.2, HEATR5A, HS3ST3A1, CCDC149, GS1-388B5.8, P2RY10BP, TXNDC9, RP11-255B23.1, RPL21P123, RP11-217O12.1,
RP11-109N23.6, RP11-564C24.1, RP11-795H16.2, ARPC3P5, RP11-1212A22.7, P2RX3, PADI4, PRH1-PRR4, SBDSP1, PAIP1, RPS4XP23, CCN6, AL050303.12, RPS2P52, FTLP2, RP11-231P20.6, COX7A2, XGY1, AL353898.1, SNRPG, ID2, SHCBP1L, HSP90AB3P, AKR1B10P2, PARP16,
EXOC3L2, CARM1LP, RPL7, UBXN8, RGS10, MRPS10P1, ADAMTS4, RPSAP31, VN1R107P, POLR2K, PSMA5, CPB1, ACTG1P9, TRBV7-1, OGFOD1, KRCC1, YIPF5, AKAP5, MTMR9LP, RPSAP3, HSCB, RP11-93H12.3, AC006028.11, RP11-19N8.2, CUTA,
PRDX1, PSMB4, PSMA3, KGD4, CLVS1, SRL, PRUNE2, SUV39H2, ARPC3, DECR1, NRIP3, ISY1, RBPJP6, OSTM1, CTD-2651B20.5, CCDC25, KIF16B, NDUFB7, NOXO1, RPL6P30, RPS27AP2, RP11-737O24.3, NDUFA13, SLC36A3, PPCS,
RP11-408A13.2, PPP2R3C, MTCO1P56, SRARP, ZCCHC17, DNAJC15, FOXRED1, FTL, RPL21P43, PRCD, PRSS40A, RP11-386I23.1, CALU, FRMD1, HMGB1P39, EFCAB9, INMT, MNAT1, RPL37AP1, CRLF2, ANO4, WIPI1, TPM2, INGX, DAND5,
AC016712.1, GAPDHP23, TPT1P2, RP11-274J15.2, PRXL2C, NDUFC2, EIF5P1, GPATCH11, C16orf89, RP11-71C5.2, MILR1, CLCC1, ATP5MK, PIGBOS1, TMEM126A, MIEN1, ADRA1A, PEX39, CTA-313A17.2, RP11-846F4.6, AC092651.1, GATB, LINC00265-2P, TSPAN19, RP3-499B10.3

Transcription factor: CREM (cAMP responsive element modulator)
